Relations of Homo sapiens SLC25A15 in curated interaction databases, through Pathway Commons

SLC25A15 interacts with ALPI (BioGRID) [PMID 33961781]; ARMC6 (IntAct/BioGRID) [PMID 28514442]; ASXL1 (BioGRID) [PMID 32683582]; ATN1 (HPRD) [PMID 16713569]; C4BPB (IntAct/BioGRID) [PMID 26186194, 28514442, 33961781]; CD1A (BioGRID) [PMID 33961781]; CD3D (BioGRID) [PMID 33961781]; CDK7 (BioGRID) [PMID 36042349]; CFTR (IntAct) [PMID 36012204]; CIT (BioGRID) [PMID 31586073]; CLEC16A (BioGRID) [PMID 36538041]; CLEC2D (BioGRID) [PMID 33961781]; CLPP (BioGRID) [PMID 32628020]; DDX39A (BioGRID) [PMID 32393512]; DNAJA3 (BioGRID) [PMID 33957083]; E2F6 (HPRD) [PMID 16565076]; ELAVL1 (BioGRID) [PMID 19322201]; ENPP7 (BioGRID) [PMID 33961781]; EYA4 (BioGRID) [PMID 27432908]; FAM131B (IntAct/BioGRID) [PMID 28514442, 33961781]; FFAR1 (BioGRID) [PMID 33961781]; FHOD1 (HPRD) [PMID 15095401]; FURIN (BioGRID) [PMID 33961781]; GLMP (IntAct/BioGRID) [PMID 28514442, 33961781]; HLA-DPA1 (IntAct/BioGRID) [PMID 26186194, 28514442, 33961781].
SLC25A15 interacts with IGHA2 (IntAct) [PMID 28514442]; ISLR (BioGRID) [PMID 33961781]; JCHAIN (IntAct/BioGRID) [PMID 28514442, 33961781]; KLK1 (BioGRID) [PMID 33961781]; KLK8 (BioGRID) [PMID 33961781]; LRRC25 (BioGRID) [PMID 33961781]; LRRN4CL (BioGRID) [PMID 33961781]; MAGEA8 (BioGRID) [PMID 33961781]; MELTF (BioGRID) [PMID 33961781]; MESP2 (BioGRID) [PMID 33961781]; MGARP (BioGRID) [PMID 33961781]; MOV10 (BioGRID) [PMID 22658674]; NAAA (BioGRID) [PMID 33961781]; NIN (BioGRID) [PMID 28718761]; NR2C2 (BioGRID) [PMID 30463901]; NRBP1 (BioGRID) [PMID 33961781]; NRG1 (BioGRID) [PMID 33961781]; OPALIN (BioGRID) [PMID 33961781]; PARP1 (BioGRID) [PMID 35013556]; PCDHA12 (BioGRID) [PMID 33961781]; PDCD1 (IntAct/BioGRID) [PMID 28514442, 33961781]; PPIB (BioGRID) [PMID 26186194, 28514442, 33961781]; PRKCB (HPRD) [PMID 11003709]; RAMP3 (BioGRID) [PMID 33961781]; RBFOX2 (BioGRID) [PMID 33961781].
SLC25A15 interacts with RERE (HPRD) [PMID 16713569]; SFTPA2 (BioGRID) [PMID 33961781]; SHISAL1 (BioGRID) [PMID 33961781]; SLAMF1 (BioGRID) [PMID 26186194, 33961781]; SLC22A4 (BioGRID) [PMID 33961781]; SMARCA4 (HPRD) [PMID 16565076]; SUCLG2 (IntAct/BioGRID) [PMID 28514442]; SYP (BioGRID) [PMID 33961781]; THTPA (BioGRID) [PMID 33961781]; TMEM184A (BioGRID) [PMID 33961781]; TMEM72 (BioGRID) [PMID 33961781]; TRNAU1AP (BioGRID) [PMID 33961781]; TXNDC2 (BioGRID) [PMID 33961781]; UPK2 (BioGRID) [PMID 33961781]; UPK3B (BioGRID) [PMID 33961781]; USP7 (HPRD) [PMID 16713569]; VSIG4 (IntAct/BioGRID) [PMID 26186194, 28514442, 33961781]; ZFYVE9 (HPRD) [PMID 15231748]; ZG16B (BioGRID) [PMID 26186194].